Organism: Homo sapiens
Source: Probes & Drugs

Targets (7):
- GRIN1 (glutamate ionotropic receptor NMDA type subunit 1): biochemical pActivity 5.65
- GRIN2A (glutamate ionotropic receptor NMDA type subunit 2A): biochemical pActivity 5.65
- GRIN2B (glutamate ionotropic receptor NMDA type subunit 2B): biochemical pActivity 5.65
- GRIN2C (glutamate ionotropic receptor NMDA type subunit 2C): biochemical pActivity 5.65
- GRIN2D (glutamate ionotropic receptor NMDA type subunit 2D): biochemical pActivity 5.65
- GRIN3A (glutamate ionotropic receptor NMDA type subunit 3A): biochemical pActivity 5.65
- GRIN3B (glutamate ionotropic receptor NMDA type subunit 3B): biochemical pActivity 5.65

Compound: (S)-Norketamine (hydrochloride)
